regulation of hormone secretion
Homo sapiens, Harmonizome dataset GO Biological Process Annotations 2025

Any process that modulates the frequency, rate or extent of the regulated release of a hormone from a cell. (Gene Ontology, GO_0046883)

Link: http://amigo.geneontology.org/amigo/term/GO:0046883
Set type: biological process
Association: gene-biological process associations from curated gene annotations
Measurement: association by literature curation

Genes (16):
ANXA1, CCKAR, CCM2, EDN1, EDN3, FFAR2, FFAR3, FGF23, GPNMB, IL11, LIF, SCG5, SNX6, SOX11, VAMP2, VAMP3
